Organism: Homo sapiens
Source: Harmonizome dataset TargetScan Predicted Conserved microRNA Targets
Set type: microRNA
Association: target gene-microRNA associations predicted using conserved miRNA seed sequences
Measurement: association by computational motif search

Genes (837):
CROT, UBE2B, PHKA1, A1CF, CD44, DYRK4, PRDM8, EEIG2, TGFBR2, GPM6A, ZC3H13, KDM1B, ASF1A, MCCD1, VDR, MPC1, ELAVL2, PDIK1L, ZNF292, TMEM170B, SASH1, TSEN34, SI, PRDM4, EDNRB,
LRIT1, PLEKHS1, MTCH2, SETBP1, FGD4, LATS2, PARP8, LEFTY1, MARCHF5, ZNF473, ARHGAP30, STK17B, ZBTB5, LAMA3, MBD2, SSX2IP, ATF6B, NHLRC2, SNRK, ZBTB11, KAT2B, C9orf72, TMTC2, CUX2, TOX,
RSBN1L, ASF1B, HIF1AN, ACTR8, ST3GAL5, DDHD1, TIPARP, SLC14A1, RASSF2, ZNRF3, JPT1, LRP2, DCX, TWF1, IRF9, UNC80, MTUS1, RELA, NR2C2, BTG1, STRIP2, PLCL1, GALNT3, PBX3, LHX6,
RRAGD, LCOR, TRIM66, RDX, GPR6, DPP8, RPS6KA3, RAD18, DCAF12, RSRC2, ASAP1, RSBN1, ISM2, DUSP2, RBL1, SPOP, REST, HIPK3, PCGF5, BCL6, ZNF260, AK2, EXPH5, IRF2, BNIP3L,
RGMA, PAK5, POLK, RAB11FIP5, TRIM36, DENND5B, ITFG1, LEFTY2, TMEM100, CMTR2, E2F5, C2orf69, PHC3, RALGDS, FYCO1, VLDLR, PIP4K2A, GOLGA1, MYCN, FZD3, AKAP5, RNF180, ATAD2, USP42, SHROOM1,
TFAP4, ITGB3, PRRG1, NFIB, TET1, TRIP11, ARHGEF17, SYDE1, PKD2, MKRN1, UNK, DYNLT3, TIMP3, MSANTD4, AMER2, AHR, TAGAP, NCOA7, INTS6, ANKRD50, NFYA, PTPDC1, GNPDA2, RAB22A, CYP26B1,
CXCL14, MED12L, FAM219B, CFL2, OTUD1, FOXO3, DERL2, IFNLR1, TP73, PRR16, MKNK2, E2F7, UBE2Q2, TLCD3A, ANO6, WDR26, LCORL, RGMB, CDCA7, SYNPO2, KPNA2, NPAS3, IPO7, MCL1, ZNF367,
PDCD4, TNRC18, SENP1, PFKP, VSX1, EIF2S1, WDR37, GPR12, MLLT6, SNX9, WDCP, PBK, HMBOX1, SAR1B, AHNAK, PLAGL2, ARID5B, GPR146, MNT, PGBD5, STX16, ITPRIPL2, ACBD5, CHN2, ESR1,
ECT2, MFN2, UBE2W, SLITRK3, SLC33A1, ADRB1, ARHGEF10, PLEKHA3, MAP3K2, FBXL4, ZFYVE26, USP24, POPDC1, BCL6B, PPP3R1, LYST, SPOPL, NOL4L, C3orf18, BARX2, SRSF12, HS3ST4, SOS1, MEF2C, SUCO,
IRAK4, GALNT17, HAUS8, SLAIN2, CNN1, TRAPPC14, DCAF7, PPARA, ZNF597, GNG12, DNAJA2, ARHGEF3, GUCY1A1, EGLN1, ZMYND11, FOXL2, NR4A2, LUC7L2, HNRNPUL2, ZNF566, CYBB, ACSL6, EMSY, SHCBP1, DMTF1,
UBN1, SYNC, ZNF25, MXD1, SNX21, NR2E1, KIF26B, FGD5, OXR1, ZFPM2, ITGB8, NR2C1, TAPT1, ZNF2, TIAM1, KMT5C, PTCHD1, TSHZ3, BRMS1L, SYTL4, DRD1, RNF6, CXCL12, RYR2, FRMD4B,
SLC22A23, RBMS2, ZNF800, CORIN, TAOK2, HCFC2, SAMD12, SS18L1, TCF7L1, ISM1, SIK1, RND3, SUV39H1, IQSEC1, IKZF2, LHX8, LEF1, TMUB2, SRPRB, GPR180, SMAD2, PAG1, LCLAT1, ZBTB21, TNKS2,
KCNJ8, ZBTB44, ZBTB33, NTN4, NHSL3, CDC23, JRKL, LMO3, MINK1, MYO1D, C2CD2, LYSMD3, PCDH7, FOXJ3, EFCAB5, CDC40, HAUS6, SCN5A, TMEM123, QTMAN, FOXF2, CLIP4, SDC1, SMARCC2, ST8SIA2,
CTSA, YTHDF3, IRAK2, GGACT, TCEAL1, GOLM2, CHAF1A, SKIDA1, FSTL5, RAB8A, KLF3, KLHL28, TRAPPC2, MARCHF8, RELL1, PRMT6, SLC39A6, PAM, ADAMTS18, ZBTB7A, ARHGEF7, ZNFX1, ST3GAL1, TMCC1, WFS1,
ABCA1, REEP3, NECAP1, NFATC3, TSHZ2, SLC40A1, UBE2J1, MMP24, TP53INP1, TLX1, POLQ, RPS6KA1, ZC3H12C, UNKL, SYAP1, SCD5, TXNIP, QSER1, PPP6C, RTN1, CELF2, WDR20, PALS1, SLC16A6, SH2D5,
PRRT2, PIGA, ERI1, ZFTA, SPRYD3, CMPK1, NHLH2, CRTC2, STXBP5L, SNX8, SLC25A27, GNB5, TOX3, DCUN1D1, PHACTR4, TRIM44, SLC46A2, TMEM64, ARL4C, BAMBI, ZNF148, TLE4, POU6F1, TNFAIP1, FZD6,
GDF11, MAP3K1, USP53, HLF, MYT1L, MICAL3, MBNL2, METAP1, IMPG2, MRPS25, IGDCC3, RECK, RASGEF1A, CIPC, PTPN21, TARDBP, NELFE, SQSTM1, APP, HOXB13, GAB2, ESRP1, KCNMA1, KIAA1549, RNF216,
TRIM8, CXCL8, ABHD3, SNX5, CRIM1, FBXO11, RSF1, TUSC3, ERICH3, SRCIN1, NKX3-1, CDK19, RNLS, P2RX4, ANKRD13C, CORO2B, ADAM9, KMT2C, SLC16A12, EPHA2, RABEP1, CUL3, ZBTB9, FAM117A, RPS6KA6,
TRPS1, GALNT10, ARID4B, ANKRD54, ITGB4, MFAP3L, PDCD1LG2, AFF2, ZDHHC8, FOXJ2, TMEM25, CEP128, CCDC88A, HNRNPUL1, STK38L, RORB, ARID4A, MTF1, JAZF1, ASXL2, RB1CC1, RAPGEFL1, ORMDL3, SLC16A9, FMNL3,
RBM25, ULK1, SYDE2, SCN2A, PRDM16, TP63, SLC22A5, PKN2, NEK9, MBNL1, ZNF180, PKD1, BORCS7, KREMEN1, POLR3G, UVRAG, ZBTB43, ZFPM1, PLSCR4, TVP23B, TMEM167A, PPP1R37, SLC35E1, RAD23B, RNF38,
TANC2, AKT1, AKTIP, RAB5C, GPR137C, ZKSCAN1, NHLRC3, ELOA, PFN2, RHOC, SLC49A4, CAMTA1, PTGDR, ZNF12, MYLK, RAPGEF2, CDK2, TRPV6, MCM3, RGL1, FAT4, OTUD7B, INO80, LRP8, AJUBA,
PHLPP2, HDAC4, DKK1, YOD1, SETD7, GDA, FRMD4A, UBASH3B, SLC2A4, RIMKLA, ZNF697, MEX3A, BICRAL, DNAJC27, PAFAH2, LMX1A, TNS1, SLC46A3, DAZAP2, ZNF362, SAMTOR, TXLNA, KLHL18, RBM33, UPF3A,
TRIR, HP1BP3, GLIS3, TUSC2, ARHGAP29, CCND2, FAM78A, IRF2BP2, BCL11B, PHYHIPL, KIF3B, CYBRD1, APBB2, MIER3, RAPGEF5, OSTM1, TRIM2, ATP2C1, RAB6A, CCNJ, LRP4, DCDC2, INO80D, BNC1, CC2D1A,
BSCL2, DPP3, OCRL, CPEB3, RPS6KA2, SYT14, KPNA1, TBC1D8B, BMPR2, HOOK3, IRX4, ARHGAP24, FGF9, RETREG3, ZNF512B, TVP23C, ABRAXAS2, ANAPC16, HOXB3, GLS, ARHGEF18, MAP3K14, HIVEP2, OSBPL5, ASH1L,
ZBTB41, CPEB2, AGFG2, TET2, MIGA2, EPHA5, SPRED1, PSD3, NFIA, ZRANB1, ACTR1B, ZNF385A, WIPF2, ARL4A, MARK2, B4GALT6, TRHDE, NCOA3, SYNRG, PURB, RAB11A, ARX, PDK3, BLCAP, MAP3K11,
ENDOD1, TESK2, BAHD1, TBCEL, TOB2, CREBRF, RHO, MIB1, ERO1B, SLC6A9, NR2F2, OSBP2, DGKE, VEGFA, NAPEPLD, BCL7A, TBC1D20, HK1, AGO1, MSL1, KLF12, KLHL15, TTPAL, CUX1, TET3,
EZH1, ZBTB47, ALKBH5, PPP1R10, AEBP2, WDR45, UBE3A, PEAK1, ASB1, MAP1B, ZBTB18, SIRPA, PHF6, NEUROD4, PPP1R9A, USP46, ZMYM2, UBE2R2, AP1M1, CRK, CDV3, NR4A3, SNX30, ATG7, PLAG1,
DPYSL5, SIPA1L3, PLXNA1, TCF20, CPEB4, KANSL1, CNNM3, STK40, PPARGC1B, MYRF, E2F2, ABI2, TRERF1, KDM2A, PRKACB, TP53INP2, ELK4, TRAFD1, ZNF862, EFNB3, PSEN1, NNAT, CYB561D1, BLTP3A, GATAD2B,
FBXO41, ZFHX4, ANKRD52, ALX4, ZNF436, CFAP44, SLC6A15, DNAJC9, TNRC6A, WEE1, SNTB2, FEM1C, NRARP, E2F1, ZFP3, RUBCN, SP3, FBXO10, ERBB4, GIGYF1, CREB5, CCND1, MTMR3, CAMSAP1, SLC9A2,
TTC9, KMT2A, PXYLP1, MYBL1, OPCML, EFNB2, PTPRD, IP6K1, LYPD6, TTC33, FOXP1, HEG1, UTP25, TAL1, SLC24A2, ATXN7L1, APC, EIF5, CORO2A, HS2ST1, PDLIM5, EPHA7, CDC25A, UBN2, CERS6,
SBF1, CREB1, TNRC6B, HMGXB3, LIF, LARP4, HAPSTR1, INHBB, ZFP91, PLCXD3, SBNO1, JOSD1, FOXK2, RUNX3, KSR2, AAK1, FNDC3A, GRHL2, TAOK1, PCBP3, ANKRD13B, PAK2, GPC6, KIAA0513, BCL11A,
BCAT1, ATP2B2, ZNF518A, ACVR1C, AGAP2, POU2F1, YPEL2, ABL2, RAB11FIP1, KLF13, AGPS, VAPA, PLEKHM1, EIF4B, TENT5C, MBNL3, NUFIP2, BNC2, CADM2, UHMK1, CDH6, DCUN1D5, RUNX1, ZNF652, IGF2BP1,
ZFX, LYRM2, GATC, NALF2, FAM168B, KCNA1, GFAP, TNRC6C, PIK3R3, DLGAP2, DCANP1, ZNF236, EEIG1, PAN3, SCRT2, FRS2, NLGN2, SEC62, ETV1, RUNX2, BTBD7, BCL2L11, ST8SIA3, PRRX1, ZCCHC24,
MAML1, ATXN1, HIP1, E2F3, LONRF2, MDM4, CTDSPL, SLC38A1, RORA, CNOT6, BTBD9, ZDHHC9

Gene set: hsa-miR-520b
Link: http://www.targetscan.org/cgi-bin/targetscan/vert_70/targetscan.cgi?mirg=hsa-miR-520b
